Organism: Danio rerio
Source: singleCellBase
Tissue: Brain

Markers, PMID 33068532 (3):
- tp63 (tumor protein p63)
- ptgs2a (prostaglandin-endoperoxide synthase 2a)
- cavin2a (caveolae associated protein 2a)

Cell type: Trigeminal ganglia, Brain
Papers: Emergence of Neuronal Diversity during Vertebrate Brain Development
